Organism: Sus scrofa
Source: Gene Ontology annotations
Aspect: molecular function
Evidence codes: IBA biological aspect of ancestor; IEA electronic annotation

Genes annotated directly (1):
- PHYH: enables, IEA; IBA

GO term: phytanoyl-CoA dioxygenase activity
Catalysis of the reaction: 2-oxoglutarate + O2 + phytanoyl-CoA = 2-hydroxyphytanoyl-CoA + CO2 + succinate.
Identifier: GO:0048244
Parent terms: is a 2-oxoglutarate-dependent dioxygenase activity
